positive regulation of mononuclear cell proliferation
Macaca mulatta, Gene Ontology annotations

Any process that activates or increases the frequency, rate or extent of mononuclear cell proliferation.

Identifier: GO:0032946
Synonyms: up regulation of mononuclear cell proliferation; up-regulation of mononuclear cell proliferation; upregulation of mononuclear cell proliferation
Parent terms: is a regulation of mononuclear cell proliferation; is a positive regulation of leukocyte proliferation
Regulates: positively regulates mononuclear cell proliferation
Child terms with annotated genes: positive regulation of lymphocyte proliferation (75)
Aspect: biological process
Evidence codes: IEA electronic annotation

Genes annotated directly (3):
- IL12A (interleukin 12A): involved in, IEA
- CSF1 (colony stimulating factor 1): involved in, IEA
- IL12B (interleukin 12B): involved in, IEA

Further genes annotated to more specific terms (73):
AGER, AIF1, ANXA1, BCL2, CCDC88B, CCL5, CCR2, CD1D, CD209, CD276, CD28, CD320, CD38, CD3E, CD40LG, CD46, CD6, CD74, CD81, COMMD3, EPHB2, FADD, FCRL3, FGF10, GPR183,
HAVCR2, HHLA2, ICOSLG, IGF1, IGF2, IGFBP2, IL12RB1, IL15, IL18, IL1A, IL1B, IL2, IL21, IL23A, IL2RA, IL6, IL6ST, IRS2, JAK2, LEP, MAMU-DMA, MAMU-E, NCK1, NCK2, NCKAP1L,
NFATC2, PTPN22, PTPRC, PYCARD, Q9BDM6, RASAL3, SASH3, SHH, TFRC, TGFBR2, TLR9, TMIGD2, TNFRSF13C, TNFSF13B, TNFSF4, TNFSF9, TRAF6, TYK2, VAV3, VCAM1, ZNF335, ZP3, ZP4
